# ZNF404 (zinc finger protein 404)

Organism: Homo sapiens
Source: ChEA3 tissue library, endocrine glands
Content: genes co-expressed with the factor in samples of this tissue

Co-expressed genes (300):
RP11-522B15.6 RP11-606M12.1 RP11-69M1.3 OAS1 KCNC2 MTX1 RP11-745A24.2 C4BPA UTS2B RP11-254B13.4 ALDH8A1 DCC GGTA1P FAM174C DHX29 WASH2P CYP4F22 ADGRG4 CTD-2301A4.1 TBPL2 RP11-560G2.2 PHKG2 RP11-280O24.3 NUCLEOLINP1 CD180
TACR2 CHRM2 GADD45G ZNF584 GPR12 ZDHHC12 TLR6 CHL1 CACNA1G GCC1 VMAC SLC61A1 B9D1 CTC-512J14.7 MTCO1P14 RP11-209A2.1 SRRD TFIP11 DNASE1L3 NDUFA8 MRPS9 MRPL24 KLRG1 PITPNA DUXAP7
DHRS7B PIGW GRIA3 HNRNPA1P40 LYSET WDR89 TP53I13 SYT9 ZNF90P1 MSANTD1 TBC1D27P PPP1R14A POGLUT1 ZNF492 DCAKD ENTREP3 RNASEH2C ARMH4 TUBBP1 SLC38A9 MYB USP38 SCML4 GOLGA6L22 MICOS13
RP11-382D8.5 CD2BP2 MYT1L NDUFAF3 GMEB1 RP11-404O13.4 CACNA1F FAM204A ZNF18 TRIM34 ZBED5 CA14 WASL SCHIP1 CXorf38 GFRAL ZNF215 MRPL14 COMMD3 ZNF425 CHEK2 MYOZ3 DECR2 DGUOK RTL8C
RP11-475C16.1 NDUFAF7 AURKAIP1 RPL29P19 PSMA1 ZNF321P ACTG1P17 THUMPD1 OSTC CCDC167 RP11-353H3.1 B3GNT4 P4HA3 CTD-2184D3.1 SSR2 RIMKLA ELOCP33 CACNB4 SLC30A10 TRPM8 CCDC157 SEC14L3 RP1-283E3.4 NDN RP11-848P1.9
RPS6KB1 ATP1B4 PRR19 CCDC117 DAMA-236L13.20 SLC23A3 NPAS3 FAM216A RP11-386I23.1 AMPD3 RP11-465B22.3 HDAC4 HFE ZNF385C DPY19L2P2 NFKB1 ICA1L HDHD5 FAM220A TMEM67 FLAD1 HSD17B2 MIS12 SNRPA1 TMPRSS3
RP11-134G8.6 RP3-370M22.8 COL21A1 RP11-124D2.7 NSUN5P2 KLF4 TNIP3 EIF4E2 DADB-127H9.10 OSBPL6 BCAR3 ZFP92 IAPP TNFRSF17 ZNF660 NALF1 CTD-2545G14.7 GADL1 ZNF780A RP11-503N18.5 TMEM115 IL1RAP RP11-425L10.1 MRE11 RALBP1
PACRGL ARSB CSNK2B DLEU1 UFD1 SAMD15 ACSS2 STAC2 SYTL4 WDR54 NGEF ANKRD62 RIOK1 SPAAR COMMD3-BMI1 DNAJC24 GBGT1 TMEM156 NKAPD1 BGN CNPY4 KIAA2012 HSD3B7 METTL8 ZNF707
AC073065.3 NSUN6 SYT17 RRM2 AC093642.5 POLN SARDH PAG1 CTD-2062F14.2 RIC3 TEDDM1 ASB18 SELENOH CLDN12 RRN3P1 EHHADH PLEKHG2 SPDYE3 ZNF684 TJAP1 YTHDC2 CORO7 NOTCH4 SCAND2P CMTM7
RAB11A APTX RPSAP75 AC006386.1 AC012005.1 MTRNR2L7 PIK3CD LYRM7 ANKRD30B RP11-10O17.1 BCL2L15 ZNF774 STAT1 CFAP91 IL11 GID4 AAR2 SMC5 FDPSP8 SIGLEC11 EIF2B4 HYLS1 RPSAP15 EME2 FABP2
KBTBD12 LRRC58 SYDE2 RP11-402K9.1 DNAJC7 POU5F1 ARHGAP17 RASL10B AGBL2 AFF3 CHERP ZNF169 SRD5A1 SNRNP35 NUAK2 MTCO2P12 GNG5 ERVMER34-1 TXN2 RPL13P12 CCDC107 AIG1 DYNLT3 NKIRAS2 ZC3H12B
MOV10L1 C10orf143 FAM180A STAG1 SF3B6 HMGB1P39 DNM1 ZNF573 RPL23AP82 OPRK1 CROCCP3 ST3GAL2 RP11-270M14.1 CS RNF125 EPHA10 AC129778.2 FXN CTSW C4BPB TUBA1A SPRYD7 CTD-2026D20.3 DDX11 PCED1B
